PMC2813875-pone.0008990.s004.xls-Genes Down Common-Gene Name
Homo sapiens, Enrichr library Rummagene signatures

Study: PMC2813875
Set type: gene sets mined from supplementary tables of open-access papers
Resource: https://rummagene.com/

Labelled down (1300):
A2M, A4GALT, ABCA1, ABCA5, ABCA6, ABCA8, ABCA9, ABCB4, ABCC9, ABCE1, ABHD6, ABI3BP, ABLIM3, ABRA, ACACB, ACADL, ACADSB, ACAT1, ACE2, ACO1, ACO2, ACTA2, ACTC1, ACTG2, ACTN2,
ACVR2A, ACVR2B, ACVRL1, ADAM9, ADAMTS1, ADAMTS5, ADAMTS9, ADCY2, ADCY5, ADCY9, ADGRB3, ADGRF5, ADGRG2, ADGRL2, ADGRL3, ADGRL4, ADH1A, ADH1B, ADH1C, ADM, ADPRHL1, ADRA1A, ADSS1, AGPAT3, AGT,
AGTR1, AK1, AKAP1, AKAP12, AKAP3, AKAP6, ALDH1A2, ALDH1A3, ALDH1B1, ALDH1L1, ALDH1L2, ALDH2, ALDH3A2, ALDH6A1, ALDOB, ALPK2, ALPK3, ALS2, AMPH, ANG, ANGPTL1, ANGPTL2, ANK2, ANK3, ANKRD1,
ANKRD2, ANO1, ANO5, ANO6, ANTXR1, ANXA9, AOC3, AP3S2, APBB2, APOB, APOBEC2, APOC2, APOD, APOE, APOH, APOLD1, AQP1, AQP4, AQP7, AQP7B, AQP7P3, AR, ARFGEF3, ARHGAP12, ARHGAP28,
ARHGAP29, ARHGAP42, ARHGEF12, ARHGEF28, ARL1, ARL4D, ARPP21, ARSJ, ART3, ART4, AS3MT, ASAH2, ASAP2, ASB11, ASB2, ASB5, ASPA, ASPN, ASS1, ASTN2, ATAD3A, ATAD3B, ATAD3C, ATF6B, ATG10,
ATP13A4, ATP1B2, ATP5PD, ATRNL1, AVPR1A, AXL, AZGP1, BACE2, BAG3, BAMBI, BBOX1, BBS12, BCAM, BCL2L13, BDKRB2, BEST3, BGN, BHLHA15, BHMT2, BMERB1, BMPR1A, BMPR2, BNC2, BNIP3, BSG,
BTF3, C1D, C1QB, C1QC, C1QTNF1, C1QTNF7, C1R, C1S, C2, C3, C6, C7, CA11, CA12, CA2, CA6, CAB39L, CABCOCO1, CABYR, CACNA1A, CACNA1C, CACNA2D1, CADM3, CADPS, CADPS2,
CALD1, CALHM5, CAMK2N1, CAMSAP2, CAP2, CASQ2, CAV1, CAV2, CAVIN3, CBS, CCDC110, CCDC198, CCDC3, CCDC50, CCDC73, CCDC80, CCL2, CCL21, CCN1, CCNB3, CCND1, CD151, CD163, CD209, CD248,
CD276, CDC27, CDC42BPB, CDC50B, CDH1, CDH11, CDH13, CDH19, CDH5, CDKL2, CDO1, CDON, CDS1, CECR2, CEP63, CES1, CES1P1, CFAP206, CFAP61, CFB, CFL2, CGNL1, CHDH, CHGB, CHL1,
CHN1, CIART, CILP, CIPC, CISD1, CKB, CKM, CKMT1A, CKMT1B, CKMT2, CLCN3, CLCN4, CLCN5, CLDN11, CLDN12, CLDN4, CLDN5, CLDN8, CLIC4, CLIC5, CLIP1, CLMN, CLMP, CLOCK, CLPTM1,
CLRN3, CLSTN2, CLU, CMTM4, CMYA5, CNN1, CNTN1, COA3, COL12A1, COL14A1, COL15A1, COL1A1, COL1A2, COL3A1, COL4A1, COL4A2, COL4A5, COL5A2, COL6A1, COL6A2, COL6A3, COL8A1, COLEC12, COQ9, COX17,
COX7A1, COX8A, CPE, CPEB3, CPM, CPS1, CPXM2, CRAT, CREM, CRIM1, CRIP2, CRISP1, CRYAB, CRYBG3, CSRNP3, CSRP2, CSRP3, CTAGE1, CTAGE15, CTAGE4, CTAGE6, CTAGE8, CTAGE9, CTNNA3, CTNNAL1,
CTSD, CTSL, CTSV, CTTN, CX3CL1, CXCL12, CXCL14, CYB5A, CYB5R1, CYB5R2, CYCS, CYP2B6, CYP2E1, CYP2J2, CYP3A43, CYP3A5, CYP4B1, CYP4X1, DAAM2, DAB2, DAG1, DAO, DCAF6, DCBLD2, DCLK1,
DCN, DCUN1D2, DCXR, DDAH1, DDI2, DDIT4L, DDR1, DDR2, DDX25, DEFB1, DENND2B, DEPP1, DHCR24, DHRS3, DIO2, DIPK2B, DKK3, DMBT1, DMD, DMPK, DMXL2, DNAJB5, DNER, DNMBP, DPT,
DPYS, DSEL, DSP, DST, DTNA, DTNB, DUSP16, DUSP26, DYNC1H1, DYNC1I1, DYNC2H1, DZIP1, ECHDC3, ECM2, EDIL3, EDNRA, EDNRB, EEF1A2, EFEMP1, EFNB2, EGFR, EHF, ELAVL3, ELOB, ELOC,
ELOVL2, ELP6, EML1, EMP2, ENPEP, ENPP1, ENPP5, ENTREP1, EPAS1, EPB41L1, EPB41L4A, EPB41L4B, EPB41L5, EPHA3, EPHA4, EPHA7, EPHX1, EPS8, ERBB2, ERBB3, ERBB4, ESRP1, ESRP2, ESRRG, ETNPPL,
ETV1, EXOC6B, EYA1, EYA4, F10, F2RL3, F8, FABP1, FABP3, FABP4, FAM107A, FAM110B, FAM114A1, FAM13C, FAM20A, FANCG, FARP1, FBLN1, FBLN5, FBXL2, FBXO21, FBXO32, FBXW10, FBXW10B, FERMT2,
FEZ1, FGD6, FGF14, FGFR1, FGFR2, FHL5, FHOD3, FILIP1, FITM2, FKBP9, FLNC, FLRT3, FLT1, FLVCR2, FMNL2, FMO1, FMO2, FMOD, FN1, FOLR1, FPGT-TNNI3K, FPR2, FPR3, FREM2, FRK,
FRMD6, FRZB, FSIP2, FST, FUNDC2, FXYD1, FXYD6, FXYD6P3, FZD4, GABARAPL1, GABARAPL3, GABRB2, GABRE, GADD45G, GALNT15, GALNT16, GAPDH, GAREM1, GARNL3, GATM, GDF15, GEM, GFPT1, GFRA1, GGT1,
GGT2P, GGT3P, GGTLC1, GGTLC2, GGTLC3, GHR, GJA1, GJC1, GLDC, GLIPR1L2, GLIS3, GLS2, GLT6D1, GLT8D2, GNA11, GNG12, GOLGA4, GOT1, GPAM, GPC3, GPC4, GPC6, GPD1, GPD1L, GPM6A,
GPM6B, GPNMB, GPR176, GPRC5A, GPRC5B, GPRC5C, GPT2, GPX3, GPX4, GRAMD2B, GRB14, GREM1, GRIA1, GSN, GSTT1, GTF2IRD1, GUCY1A2, GULP1, GYG1, GYS2, HAMP, HCCS, HCFC2, HCRTR1, HECTD2,
HEPH, HES1, HEY2, HID1, HIPK2, HMCN1, HMGCS2, HNF4A, HNMT, HOMER1, HORMAD2, HOXD8, HPD, HPN, HRC, HSD11B1, HSDL2, HSF4, HSPA2, HSPA4L, HSPB1, HSPB6, HSPB7, HSPB8, HTRA1,
HYDIN, ID4, IDH3A, IFI27, IFI27L1, IFI27L2, IFT172, IGF1, IGFBP2, IGFBP3, IGFBP4, IGFBP5, IGFBP6, IL17RB, IL1R1, IL33, IL6ST, INPP5D, INSR, IP6K3, IQCK, IRF6, ISLR, ITGA1, ITGA3,
ITGA8, ITGAV, ITGB5, ITGB8, ITIH3, ITIH4, ITIH5, ITSN1, JAG1, JAM2, JCAD, JPH1, KBTBD12, KCNAB1, KCND3, KCNJ16, KCNJ3, KCNJ8, KCNMA1, KCNT2, KCTD14, KCTD9, KDR, KHDRBS3, KIAA1217,
KIF1B, KIF1C, KIF21A, KIFBP, KITLG, KL, KLC2, KLHL10, KLKB1, KRT15, KRT18, KRT19, KRT6A, KRT6B, KRT6C, LAMA2, LAMA4, LAMB1, LAMB2, LAMC1, LAMC2, LARGE1, LARP6, LBP, LDB2,
LDB3, LGALS4, LGI4, LGMN, LGR4, LGR5, LIFR, LIPG, LIPH, LMCD1, LMO3, LMO7, LMOD2, LONRF2, LPL, LRIG1, LRIG3, LRP1, LRP6, LRRC17, LRRC2, LRRC49, LRTOMT, LTBP1, LTBP2,
LUM, LURAP1L, LYVE1, MAEL, MAGI1, MAL2, MAOA, MAOB, MAP1B, MAP2, MAP3K6, MAP4, MAPK10, MAPRE3, MAPT, MARVELD2, MASP1, MATN2, MB, MBNL2, MCAM, MCC, ME1, MEIS2, MET,
MFAP3L, MFAP4, MFAP5, MFGE8, MFN2, MGP, MGST3, MIA2, MID1, MID2, MITF, MLF1, MLIP, MMRN2, MOB3B, MOCOS, MOCS1, MPDZ, MPZL2, MRAS, MRC1, MRO, MRPL10, MRTFB, MS4A6A,
MS4A6E, MSR1, MT1X, MT2A, MT4, MTARC2, MTCL1, MTCL3, MTTP, MTUS1, MUC15, MUSK, MXRA8, MYBPC1, MYH1, MYH11, MYH2, MYH7, MYH8, MYL1, MYL11, MYL2, MYL3, MYL9, MYLK,
MYO1B, MYO1C, MYO1D, MYO6, MYOCD, MYOF, MYOM1, MYOM2, MYOM3, MYOT, MYOZ1, NADSYN1, NAV2, NBEAL1, NCALD, NCAM1, NCAM2, NCEH1, NCKAP1, NDFIP2, NDNF, NDRG1, NDRG2, NDUFA1, NEB,
NEBL, NECTIN3, NEDD4L, NELL1, NEO1, NEXN, NFE2L1, NFIB, NFIC, NHSL1, NIBAN2, NID1, NID2, NKTR, NLGN4X, NLGN4Y, NMNAT2, NNMT, NOMO1, NOMO2, NOMO3, NOSTRIN, NOTCH3, NOVA1, NOX4,
NPAS2, NPNT, NPY1R, NR1D1, NR1H4, NR2F2, NR5A2, NRAP, NRCAM, NRP1, NRP2, NT5DC3, NT5E, NTN4, NTRK2, NUAK1, NUP50, NUPR1, OGDH, OGDHL, OGN, OLAH, OLFM4, OLFML3, OMD,
OSMR, OTUB2, OTUD7B, P4HA1, PACSIN3, PAFAH1B1, PAK3, PALLD, PALMD, PAM, PAMR1, PAPSS2, PARD3, PARM1, PARVA, PC, PCDH18, PCDHB10, PCDHB13, PCDHB14, PCDHB15, PCDHB16, PCDHB2, PCDHB4, PCDHB5,
PCDHB8, PCDHB9, PCDHGC5, PCGF2, PCK1, PCLO, PCOLCE, PCSK2, PCSK6, PCYOX1, PDCL3, PDE1A, PDE2A, PDE3A, PDE4DIP, PDE5A, PDE8B, PDGFA, PDGFRB, PDGFRL, PDK4, PDLIM3, PDLIM5, PDPN, PEA15,
PEBP4, PEG10, PERP, PFKFB3, PFN2, PGAM2, PGM1, PHB1, PHLDA1, PHLDB1, PHYHD1, PIK3C2G, PIK3R3, PKP2, PLA2G2A, PLA2G4C, PLAAT3, PLAAT5, PLAT, PLCE1, PLIN1, PLIN2, PLIN4, PLN, PLP1,
PLPP1, PLPP3, PLS3, PLTP, PLXNA2, PMEPA1, PMM1, PMP2, PMP22, PODN, PODXL, POF1B, POM121, POM121B, POM121C, PON3, POPDC1, POPDC2, POR, POSTN, PPARA, PPARGC1A, PPIA, PPIC, PPP1R13B,
PPP1R2, PPP1R2B, PPP1R2P1, PPP1R3A, PPP1R3C, PPP2R3A, PRDX2, PRELP, PREPL, PRG4, PRICKLE2, PRKAA2, PRKD1, PRM2, PROS1, PROX1, PRRG1, PRRT2, PRRX1, PRSS23, PRSS8, PRUNE2, PSAT1, PSD3, PTGDS,
PTGFRN, PTGIS, PTGR1, PTH1R, PTK2, PTN, PTPN14, PTPN21, PTPN3, PTPRB, PTPRF, PTPRG, PTPRK, PTPRM, PTPRQ, PTPRS, PTPRZ1, PVALB, PWWP3B, PYGM, PYGO1, RAB23, RAB25, RAB3IP, RABGAP1L,
RAC1, RAI14, RALGAPA1, RANBP3L, RAPGEF4, RAPGEF5, RAPH1, RARB, RARRES1, RARRES2, RASD1, RASSF8, RBBP4, RBFOX2, RBM24, RBM41, RBMS3, RBP4, RBPMS2, RC3H1, RCAN1, RCAN2, RDH10, RDX, REEP1,
REEP6, RELN, RERG, RETSAT, RFTN2, RGL1, RGMB, RGN, RGS5, RHOD, RHOJ, RHPN2, RHPN2P1, RIMS1, RIN2, RNASE1, RND3, RNF128, RNF148, RNF152, RNF180, RNF43, ROBO1, ROPN1, ROPN1B,
ROR1, RORC, RPL13A, RPL15, RPL17, RPL23A, RPL29, RPL3, RPL3L, RPL7, RPL7A, RPL9, RPS6KA2, RRAD, RRAS, RSU1, RTL8A, RTL8B, RTL8C, RTN3, RUNX1T1, RYR1, RYR2, S100A16, S1PR3,
SAA1, SAA2, SAMD4A, SAR1B, SCGN, SCLY, SCN1B, SCN7A, SCP2, SCUBE2, SDC2, SDC4, SDS, SEL1L, SELE, SELENOP, SELENOT, SELENOW, SEMA4G, SEMA5A, SEMA6A, SEMA6D, SENP8, SERINC2, SERPINA3,
SERPINA5, SERPINB6, SERPINF1, SERPINF2, SERPING1, SETD7, SFRP1, SFRP2, SFRP4, SGCA, SGCD, SGCE, SGCG, SH3BGRL2, SH3D19, SH3RF2, SHMT1, SHROOM3, SHTN1, SIK2, SLC13A3, SLC16A12, SLC16A2, SLC16A4, SLC16A7,
SLC17A7, SLC19A2, SLC19A3, SLC1A1, SLC1A2, SLC1A3, SLC20A2, SLC22A3, SLC22A5, SLC25A23, SLC25A26, SLC25A4, SLC26A4, SLC2A12, SLC31A1, SLC36A2, SLC38A3, SLC38A4, SLC39A14, SLC3A1, SLC41A1, SLC41A2, SLC44A5, SLC4A4, SLC5A1,
SLC6A2, SLC7A2, SLC7A8, SLCO2A1, SLCO2B1, SLIT2, SLIT3, SLN, SLPI, SMARCA1, SMOC1, SMPX, SNX7, SNX9, SORBS1, SORBS2, SORT1, SOX5, SOX6, SPARC, SPARCL1, SPATA18, SPATA6L, SPATS2L, SPOCK1,
SPP1, SPPL2A, SPR, SPRED1, SPRY4, SPSB1, SPX, SRGAP1, SRL, SRPX, SRPX2, SSPN, STARD13, STC1, STEAP2, STK31, STXBP1, SUCLG2, SULF1, SV2B, SVEP1, SVIL, SVOP, SYCP2, SYNC,
SYNJ2BP, SYNM, SYNPO2, SYNPO2L, SYT9, TACC2, TACSTD2, TAGLN, TAX1BP3, TBC1D4, TBX3, TCEA1, TCEA3, TCF21, TCIM, TCN2, TDRD1, TEAD1, TEK, TENM2, TF, TFAP2C, TGFB2, TGFB3, TGFBR3,
TGM2, THBS1, THBS2, THBS4, THSD4, THSD7A, THY1, TIMM8A, TIMP1, TIMP3, TIMP4, TJP1, TLE1, TLL1, TLN2, TMC4, TMC7, TMEM100, TMEM116, TMEM120A, TMEM176A, TMEM176B, TMEM35A, TMEM37, TMEM38A,
TMEM47, TMEM63B, TMOD1, TMPRSS11F, TMPRSS2, TMTC1, TMTC3, TNC, TNFAIP1, TNFRSF14, TNFRSF19, TNFRSF1A, TNNC1, TNNI1, TNNI3K, TNNT1, TNS1, TOB1, TOMM20, TOMT, TP63, TPD52L1, TPM1, TPPP2, TRAP1,
TRDN, TRIM2, TRIM55, TRIM63, TRIP10, TRMT9B, TSKU, TSPAN1, TSPAN12, TSPAN15, TSPAN6, TSPAN7, TSPAN8, TSPAN9, TST, TTN, TTPA, TUBA8, TUBG1, TUBG2, TUSC3, TYRP1, UACA, UBR3, UEVLD,
UGT2B10, UGT2B11, UGT2B15, UGT2B17, UGT2B28, UGT2B4, UGT2B7, UGT8, UNC13B, UNC13C, UNC45B, USP13, USP2, USP28, USP31, USP44, USP53, USP54, UVSSA, VAPB, VCAM1, VDAC1, VEGFD, VGLL3, VIT,
VLDLR, VSTM4, VTI1B, WASF3, WFDC2, WFS1, WHR1, WNK3, WSB2, WWC2, WWP1, WWTR1, XIRP1, XPNPEP2, XRCC6, YAP1, YIF1A, YIPF6, YWHAE, ZBTB38, ZBTB41, ZFHX4, ZFYVE9, ZNF106, ZYG11B
